# hypothalamus (part 5 of 9)

Organism: Mus musculus
Source: Alliance of Genome Resources curated wild-type expression
Aspect: anatomical structure
Further genes annotated only to more specific terms: 372

Genes expressed here, continued:
- Acot4: (TS22, RNA in situ) PMID:14681479
- Asf1b: (TS21, RNA in situ) PMID:15618518
- Sstr2: (TS28, RNA in situ) PMID:16602821
- Zfp521: (TS21, RNA in situ) PMID:15618518; (TS23, RNA in situ) PMID:16602821; 1 more
- Cul4a (cullin 4A): (TS28, knock-in reporter) PMID:24194600
- Sema7a: (TS23, RNA in situ) PMID:16602821; (TS22, RNA in situ) PMID:14681479; 1 more
- P4hb: (TS22, RNA in situ) PMID:14681479
- Cpxm1: (TS22, RNA in situ) PMID:14681479
- Aff3: (TS22, RNA in situ) PMID:14681479; (TS28, RNA in situ) PMID:16602821; 2 more
- Trpv1: (TS23, RNA in situ) PMID:16602821; (TS28, RNA in situ) PMID:16602821
- Impact: (TS26, RNA in situ) PMID:15870395; (TS28, RT-PCR) PMID:15870395
- Dlg4: (TS23, RNA in situ) PMID:16602821; (TS28, RNA in situ) PMID:16602821; 1 more
- Lzts3: (TS28, RNA in situ) PMID:16602821; (TS23, RNA in situ) PMID:16602821
- Gtf2e1 (general transcription factor II E, polypeptide 1 (alpha subunit)): (TS22, RNA in situ) PMID:14681479
- Gas5: (TS22, RNA in situ) PMID:14681479
- Gsk3b: (TS28, knock-in reporter); (TS23, RNA in situ) PMID:21267068; 2 more
- Pafah1b1: (TS25, RNA in situ) PMID:22522921; (TS28, RNA in situ) PMID:22522921; 4 more
- Cers5: (TS28, knock-in reporter) PMID:24194600
- Mgat5 (mannoside acetylglucosaminyltransferase 5): (TS22, RNA in situ) PMID:14681479
- Polr1g: (TS28, knock-in reporter) PMID:24194600
- Zfpm2 (zinc finger protein, multitype 2): (TS21, RNA in situ) PMID:10330188
- Grid1: (TS28, RNA in situ) PMID:16602821; (TS23, RNA in situ) PMID:16602821
- Nkx2-2: (TS20, RNA in situ) PMID:1346742; (TS22, RNA in situ) PMID:1346742; 4 more
- Sun2: (TS28, knock-in reporter) PMID:24194600
- Slc4a10: (TS20, RNA in situ) PMID:15567717; (TS22, RNA in situ) PMID:14681479
- Dhrs3: (TS23, RNA in situ) PMID:16602821; (TS28, RNA in situ) PMID:16602821
- Osbpl6: (TS23, RNA in situ) PMID:21267068
- Mtmr3: (TS28, knock-in reporter) PMID:24194600
- Tmem109: (TS28, RNA in situ) PMID:16602821; (TS23, RNA in situ) PMID:16602821
- Sesn1: (TS28, knock-in reporter) PMID:24194600
- Trim28: (TS28, RNA in situ) PMID:16602821; (TS23, RNA in situ) PMID:16602821
- Rnf34: (TS21, RNA in situ) PMID:15618518
- Rars1: (TS22, RNA in situ) PMID:14681479
- Lrig3: (TS28, RNA in situ) PMID:16602821; (TS23, RNA in situ) PMID:16602821
- Dcdc5 (doublecortin domain containing 5): (TS22, RNA in situ) PMID:16869982
- Ncbp3: (TS28, knock-in reporter) PMID:24194600
- Tceanc2: (TS23, RNA in situ) PMID:16602821; (TS28, RNA in situ) PMID:16602821
- Srebf1: (TS27, RNA in situ) PMID:15618518; (TS22, RNA in situ) PMID:14681479; 1 more
- Tnni3 (troponin I, cardiac 3): (TS22, RNA in situ) PMID:14681479
- Rasa3: (TS28, knock-in reporter) PMID:24194600
- Arhgap33: (TS28, knock-in reporter) PMID:24194600
- Fbxl16: (TS28, knock-in reporter) PMID:24194600
- Wdr12: (TS28, knock-in reporter) PMID:24194600; (TS28, RNA in situ) PMID:16602821; 1 more
- Msi1: (TS27, RNA in situ) PMID:16033648
- Enpp2: (TS28, RNA in situ) PMID:16602821; (TS23, RNA in situ) PMID:16602821; 1 more
- Psat1 (phosphoserine aminotransferase 1): (TS22, RNA in situ) PMID:14681479
- Pip5k1c: (TS22, RNA in situ) PMID:14681479; (TS28, knock-in reporter) PMID:24194600; 1 more
- Gabra1: (TS28, RNA in situ) PMID:16602821; (TS23, RNA in situ) PMID:16602821
- Zeb2: (TS22, RNA in situ) PMID:14681479; (TS28, RT-PCR) PMID:11448942
- Kmt5c (lysine methyltransferase 5C): (TS22, RNA in situ) PMID:14681479
- Trim2: (TS21, RNA in situ) PMID:15618518; (TS23, RNA in situ) PMID:16602821; 1 more
- Prpf8: (TS27, RNA in situ) PMID:16033648
- Carm1: (TS28, RNA in situ) PMID:16602821; (TS23, RNA in situ) PMID:16602821; 1 more
- Oprm1: (TS26, RNA in situ) PMID:9502813; (TS23, RNA in situ) PMID:9502813; 2 more
- Tle4: (TS22, immunohistochemistry) PMID:9572356; (TS23, RNA in situ) PMID:21267068
- Snai1: (TS27, RNA in situ) PMID:15618518
- Srsf10: (TS27, RNA in situ) PMID:16033648
- Prpf6: (TS28, knock-in reporter) PMID:24194600; (TS27, RNA in situ) PMID:16033648
- Gart: (TS22, RNA in situ) PMID:14681479
- Zscan21: (TS28, knock-in reporter) PMID:24194600; (TS21, RNA in situ) PMID:15618518
- Map2k4: (TS22, RNA in situ) PMID:14681479; (TS27, RNA in situ) PMID:10095085
- Rnf149: (TS22, RNA in situ) PMID:14681479
- Nlrp3 (NLR family, pyrin domain containing 3): (TS28, RNA in situ) PMID:16602821; (TS23, RNA in situ) PMID:16602821
- Ino80d: (TS28, knock-in reporter) PMID:24194600
- Bhlhe22: (TS23, RNA in situ) PMID:16602821; (TS28, RNA in situ) PMID:16602821; 1 more
- Irak4: (TS28, RNA in situ) PMID:16602821; (TS23, RNA in situ) PMID:16602821
- Melk: (TS22, RNA in situ) PMID:14681479
- Cldn1: (TS23, RNA in situ) PMID:16602821; (TS28, RNA in situ) PMID:16602821
- Fam234b: (TS23, RNA in situ) PMID:16602821; (TS28, RNA in situ) PMID:16602821
- Srd5a1: (TS28, RT-PCR) PMID:9630396; (TS25, RT-PCR) PMID:9630396; 2 more
- Aass: (TS22, RNA in situ) PMID:14681479
- Dkk4: (TS22, RNA in situ) PMID:14681479; (TS23, RNA in situ) PMID:21267068
- Rgs4: (TS20, RNA in situ) PMID:16860307; (TS28, knock-in reporter); 1 more
- Rab24: (TS28, knock-in reporter) PMID:24194600
- Sgk1: (TS28, RNA in situ) PMID:11335130
- Nfix: (TS22, RNA in situ) PMID:14681479; (TS21, RNA in situ) PMID:15618518
- Gli2: (TS28, RNA in situ) PMID:16602821; (TS23, RNA in situ) PMID:16602821
- Kcnj9: (TS23, RNA in situ) PMID:16602821; (TS28, RNA in situ) PMID:16602821; 1 more
- Hs6st1: (TS22, RNA in situ) PMID:14681479
- Wnk2: (TS28, RNA in situ) PMID:21733846
- Prmt6: (TS27, RNA in situ) PMID:16033648
- Mboat7: (TS22, RNA in situ) PMID:14681479; (TS28, knock-in reporter) PMID:24194600
- Lss: (TS22, RNA in situ) PMID:14681479
- Myt1: (TS20, RNA in situ) PMID:24214099; (TS21, RNA in situ) PMID:24214099; 1 more
- Cnp: (TS28, knock-in reporter) PMID:24194600; (TS20, RNA in situ) PMID:9373029
- Myo5a: (TS28, RNA in situ) PMID:16602821; (TS23, RNA in situ) PMID:16602821
- Barx1: (TS27, RNA in situ) PMID:15618518
- Pik3r1: (TS23, RNA in situ) PMID:16602821; (TS28, RNA in situ) PMID:16602821
- Atp8a1: (TS28, knock-in reporter); (TS22, RNA in situ) PMID:14681479
- Lpar4: (TS28, western) PMID:41411209
- Tgif2: (TS21, RNA in situ) PMID:15618518; (TS22, RNA in situ) PMID:14681479
- Asb8: (TS28, knock-in reporter) PMID:24194600
- Dok5 (docking protein 5): (TS28, RNA in situ) PMID:16602821; (TS23, RNA in situ) PMID:16602821
- Prmt2 (protein arginine N-methyltransferase 2): (TS22, RNA in situ) PMID:14681479
- Bbc3: (TS28, RNA in situ) PMID:16602821
- Usp27x: (TS23, RNA in situ) PMID:16602821; (TS28, RNA in situ) PMID:16602821
- Nsd3: (TS28, knock-in reporter) PMID:24194600
- Cacna1c: (TS28, knock-in reporter)
- Meis1: (TS28, RNA in situ) PMID:16602821; (TS23, RNA in situ) PMID:16602821; 1 more
- Atp5mk (ATP synthase membrane subunit k): (TS28, knock-in reporter) PMID:24194600
- Syt11: (TS22, RNA in situ) PMID:14681479
- Mir26b: (TS28, RT-PCR) PMID:30982661
- Synrg: (TS28, knock-in reporter) PMID:24194600
- Pgm2l1: (TS22, RNA in situ) PMID:14681479
- Cbfa2t2: (TS22, RNA in situ) PMID:14681479
- Pafah1b2: (TS25, RNA in situ) PMID:22522921; (TS22, RNA in situ) PMID:22522921; 1 more
- Pfkm: (TS22, RNA in situ) PMID:14681479
- Urod: (TS22, RNA in situ) PMID:14681479
- Srcin1: (TS28, knock-in reporter) PMID:24194600
- Tmem50b: (TS22, RNA in situ) PMID:14681479
- Zbtb20: (TS22, RNA in situ) PMID:17953485; (TS22, RNA in situ) PMID:14681479; 3 more
- Sp3: (TS21, RNA in situ) PMID:15618518
- Dlx2: (TS27, RNA in situ) PMID:15618518; (TS25, RT-PCR) PMID:39924964; 13 more
- Grin2b: (TS23, RNA in situ) PMID:16602821; (TS28, RNA in situ) PMID:16602821; 1 more
- Kit: (TS28, RNA in situ) PMID:1811937; (TS25, RNA in situ) PMID:1811937
- Ackr4: (TS28, RNA in situ) PMID:16602821; (TS23, RNA in situ) PMID:16602821
- Kcnj11: (TS28, knock-in reporter) PMID:24194600
- Prkcz: (TS23, RNA in situ) PMID:16602821; (TS22, RNA in situ) PMID:14681479; 1 more
- Akap9: (TS23, RNA in situ) PMID:16602821; (TS28, RNA in situ) PMID:16602821
- Gabra4: (TS28, knock-in reporter)
- Bcl7b: (TS28, knock-in reporter) PMID:24194600
- Ctnnd1: (TS28, RNA in situ) PMID:16602821; (TS23, RNA in situ) PMID:16602821
- Plpp3: (TS22, RNA in situ) PMID:14681479; (TS28, knock-in reporter) PMID:24194600
- Rad21: (TS22, RNA in situ) PMID:14681479
- Nxph4: (TS28, knock-in reporter) PMID:25071457
- Lrrfip1 (leucine rich repeat (in FLII) interacting protein 1): (TS28, knock-in reporter) PMID:24194600
- Ncald: (TS28, knock-in reporter) PMID:24194600
- Foxb1: (TS20, knock-in reporter) PMID:9136764; (TS26, RNA in situ) PMID:9118797; 11 more
- Bex4 (brain expressed X-linked 4): (TS28, knock-in reporter) PMID:24194600
- Ide: (TS22, RNA in situ) PMID:14681479
- Kif15: (TS22, RNA in situ) PMID:14681479
- Hhex (hematopoietically expressed homeobox): (TS28, RNA in situ) PMID:16602821; (TS23, RNA in situ) PMID:16602821
- Cdkn1c (cyclin dependent kinase inhibitor 1C): (TS22, RNA in situ) PMID:14681479; (TS28, RNA in situ) PMID:16602821; 1 more
- Irx4: (TS21, RNA in situ) PMID:15618518
- L1cam: (TS22, RNA in situ) PMID:14681479
- Slc7a14: (TS23, RNA in situ) PMID:16602821; (TS28, RNA in situ) PMID:16602821
- Atp6v1g1: (TS22, RNA in situ) PMID:14681479
- Plcxd2: (TS28, RNA in situ) PMID:16602821; (TS23, RNA in situ) PMID:16602821; 1 more
- Pgf: (TS22, immunohistochemistry) PMID:26646502
- Zfyve19: (TS28, RNA in situ) PMID:16602821; (TS23, RNA in situ) PMID:16602821
- Ptpn5: (TS28, knock-in reporter) PMID:24194600; (TS28, RNA in situ) PMID:16602821; 1 more
- Tacc3: (TS21, RNA in situ) PMID:15618518
- Thap6: (TS23, RNA in situ) PMID:16602821; (TS28, RNA in situ) PMID:16602821
- Ptbp2: (TS22, RNA in situ) PMID:14681479; (TS27, RNA in situ) PMID:16033648
- Hoxd1: (TS21, immunohistochemistry) PMID:11209945
- Aldh1a2 (aldehyde dehydrogenase family 1, subfamily A2): (TS22, RNA in situ) PMID:14681479
- Pax1: (TS21, RNA in situ) PMID:15618518
- Sv2b: (TS22, RNA in situ) PMID:14681479
- Lpar3: (TS28, RNA in situ) PMID:16602821; (TS23, RNA in situ) PMID:16602821
- Mepce: (TS28, knock-in reporter) PMID:24194600
- Onecut3: (TS22, RNA in situ) PMID:14681479
- Htra1: (TS26, RT-PCR) PMID:15557215
- Zik1: (TS21, RNA in situ) PMID:15618518
- Sez6l: (TS23, RNA in situ) PMID:16602821; (TS28, RNA in situ) PMID:16602821
- Neurog1: (TS22, RNA in situ) PMID:14681479; (TS22, RNA in situ) PMID:17953485
- 9130024F11Rik (RIKEN cDNA 9130024F11 gene): (TS22, RNA in situ) PMID:17953485; (TS22, RNA in situ) PMID:14681479
- Casp8: (TS28, RNA in situ) PMID:16602821; (TS23, RNA in situ) PMID:16602821
- Nhlh1: (TS21, RNA in situ) PMID:15618518
- Hes5: (TS27, RNA in situ) PMID:15618518; (TS23, RNA in situ) PMID:16602821; 2 more
- Crk: (TS23, RNA in situ) PMID:16602821; (TS28, RNA in situ) PMID:16602821
- Cldn12: (TS28, knock-in reporter) PMID:24194600
- Spcs2: (TS22, RNA in situ) PMID:14681479
- Cartpt: (TS20, RNA in situ) PMID:16860307; (TS28, RNA in situ) PMID:20436479; 1 more
- Dbx2: (TS20, RNA in situ) PMID:8798145
- Sema4c: (TS27, RNA in situ) PMID:7656991; (TS24, RNA in situ) PMID:7656991
- Ndst3: (TS28, RNA in situ) PMID:16602821; (TS23, RNA in situ) PMID:16602821
- Pcdh17: (TS27, immunohistochemistry) PMID:25199687; (TS22, RNA in situ) PMID:14681479
- Hmga1: (TS28, knock-in reporter) PMID:24194600
- Ncor1: (TS23, RNA in situ) PMID:16602821; (TS28, RNA in situ) PMID:16602821
- Snap47: (TS28, western) PMID:16621800
- Cacng8: (TS23, RNA in situ) PMID:16602821; (TS28, RNA in situ) PMID:16602821
- Frat1: (TS28, knock-in reporter) PMID:10534617
- Aph1c: (TS28, knock-in reporter) PMID:24194600
- Sall3: (TS20, RNA in situ) PMID:11231076
- Rrm2 (ribonucleotide reductase M2): (TS22, RNA in situ) PMID:14681479
- Smpd1: (TS22, RNA in situ) PMID:14681479
- B4galnt1: (TS22, RNA in situ) PMID:14681479
- Tecr: (TS22, RNA in situ) PMID:14681479
- Bcl11a: (TS21, RNA in situ) PMID:15618518; (TS22, RNA in situ) PMID:15465497
- Rgp1: (TS28, knock-in reporter) PMID:24194600
- Gnaq: (TS23, RNA in situ) PMID:16602821; (TS28, RNA in situ) PMID:16602821
- Cit (citron): (TS23, RNA in situ) PMID:16602821; (TS28, RNA in situ) PMID:16602821
- Krt18: (TS28, RNA in situ) PMID:16602821; (TS23, RNA in situ) PMID:16602821
- Pnoc: (TS23, RNA in situ) PMID:16602821; (TS28, RNA in situ) PMID:16602821
- Supt5: (TS27, RNA in situ) PMID:15618518
- Bok: (TS28, RNA in situ) PMID:16602821; (TS23, RNA in situ) PMID:16602821
- Ttyh1: (TS22, RNA in situ) PMID:14681479; (TS22, RNA in situ) PMID:17953485
- Cars1: (TS22, RNA in situ) PMID:14681479
- Dnm2: (TS28, RNA in situ) PMID:16602821; (TS23, RNA in situ) PMID:16602821
- U2surp: (TS27, RNA in situ) PMID:16033648
- Cpne4: (TS23, RNA in situ) PMID:21267068
- Rexo1: (TS28, RNA in situ) PMID:16602821; (TS23, RNA in situ) PMID:16602821
- Homer1: (TS23, RNA in situ) PMID:16602821; (TS22, immunohistochemistry) PMID:32070057; 3 more
- Rbmxl2: (TS27, RNA in situ) PMID:16033648
- Rabac1: (TS28, knock-in reporter) PMID:24194600
- Fxr1: (TS27, RNA in situ) PMID:16033648
- Bclaf1: (TS28, RNA in situ) PMID:16602821; (TS23, RNA in situ) PMID:16602821
- Grin1: (TS22, RNA in situ) PMID:14681479; (TS22, RNA in situ) PMID:17953485; 2 more
- Slitrk5: (TS26, RNA in situ) PMID:19924824; (TS25, RNA in situ) PMID:14550773
- Emg1: (TS28, knock-in reporter) PMID:24194600
- Nt5c3: (TS22, RNA in situ) PMID:14681479
- Mpp3: (TS28, knock-in reporter) PMID:24194600
- Ccl12: (TS23, RNA in situ) PMID:16602821; (TS28, RNA in situ) PMID:16602821
- Slc67a1 (solute carrier family 67 member 1): (TS22, RNA in situ) PMID:14681479
- Pprc1: (TS27, RNA in situ) PMID:16033648
- Crh: (TS26, RNA in situ) PMID:8543156; (TS28, RNA in situ) PMID:16602821; 2 more
- Dennd2d: (TS28, knock-in reporter) PMID:24194600
- Klk8: (TS23, RNA in situ) PMID:16602821; (TS28, RNA in situ) PMID:16602821
- Camk1g: (TS26, RNA in situ) PMID:17056143; (TS23, RNA in situ) PMID:16602821; 2 more
- Prdm16: (TS21, RNA in situ) PMID:15618518
- Dpysl2: (TS22, RNA in situ) PMID:14681479; (TS23, RNA in situ) PMID:16602821; 1 more
- Erg: (TS22, RNA in situ) PMID:14681479
- Wdr11: (TS28, RNA in situ) PMID:20887964; (TS20, RNA in situ) PMID:20887964
- Xcr1: (TS28, RNA in situ) PMID:16602821; (TS23, RNA in situ) PMID:16602821
- Otx2: (TS28, RNA in situ) PMID:16602821; (TS23, RNA in situ) PMID:16602821; 5 more
- Unc5cl: (TS23, RNA in situ) PMID:16602821; (TS28, RNA in situ) PMID:16602821
- Cacng1: (TS23, RNA in situ) PMID:16602821; (TS28, RNA in situ) PMID:16602821
- Pno1: (TS27, RNA in situ) PMID:16033648
- Tle3: (TS22, RNA in situ) PMID:14681479
- Rnf133: (TS28, knock-in reporter) PMID:24194600
- Ap2m1: (TS22, RNA in situ) PMID:14681479
- Dut: (TS28, RNA in situ) PMID:16602821; (TS23, RNA in situ) PMID:16602821
- Mapk10: (TS23, RNA in situ) PMID:16602821; (TS28, RNA in situ) PMID:16602821
- Stim2: (TS28, knock-in reporter) PMID:24194600
- Aldoc: (TS28, RNA in situ) PMID:16602821; (TS22, RNA in situ) PMID:14681479
- Adcy9: (TS28, RNA in situ) PMID:16615126; (TS22, RNA in situ) PMID:14681479
- Foxc2: (TS28, RNA in situ) PMID:16602821
- Nhs: (TS28, knock-in reporter) PMID:14564667; (TS27, knock-in reporter) PMID:14564667
- Adcyap1r1: (TS28, RT-PCR) PMID:8892388; (TS23, RNA in situ) PMID:21267068
- Alcam: (TS20, RNA in situ) PMID:16860307
- Ubxn7: (TS28, knock-in reporter) PMID:24194600
- Dusp9: (TS22, RNA in situ) PMID:14681479
- Dars1: (TS22, RNA in situ) PMID:14681479
- Prkx: (TS28, RNA in situ) PMID:10729225
- Zcchc12: (TS27, RNA in situ) PMID:16033648; (TS20, RNA in situ) PMID:18160706; 1 more
- Nbr1: (TS28, knock-in reporter) PMID:24194600; (TS23, RNA in situ) PMID:16602821; 1 more
- Gabra6: (TS28, RNA in situ) PMID:16602821; (TS23, RNA in situ) PMID:16602821
- Doc2g: (TS28, RNA in situ) PMID:16602821; (TS23, RNA in situ) PMID:16602821
- Dok4: (TS23, RNA in situ) PMID:16602821; (TS28, RNA in situ) PMID:16602821
- Dvl1: (TS28, RNA in situ) PMID:16602821; (TS28, RNA in situ) PMID:16487141; 3 more
- Unc5d: (TS24, RNA in situ) PMID:23457482
- Ubn2 (ubinuclein 2): (TS23, RNA in situ) PMID:16602821; (TS28, RNA in situ) PMID:16602821
- Ncoa3: (TS27, RNA in situ) PMID:16033648
- Gnpnat1: (TS22, RNA in situ) PMID:14681479
- Cxxc1: (TS21, RNA in situ) PMID:15618518; (TS27, RNA in situ) PMID:15618518; 2 more
- Fem1c: (TS23, RNA in situ) PMID:16602821; (TS28, RNA in situ) PMID:16602821
- Dnaja1: (TS28, knock-in reporter) PMID:24194600
- Nr1h2: (TS22, RNA in situ) PMID:21525287; (TS21, RNA in situ) PMID:21525287; 1 more
- Traf4: (TS22, RNA in situ) PMID:14681479
- Kif3c: (TS28, knock-in reporter) PMID:24194600
- Dnase1l2 (deoxyribonuclease 1-like 2): (TS28, knock-in reporter) PMID:24194600
- Ptch2: (TS23, RNA in situ) PMID:16602821; (TS28, RNA in situ) PMID:16602821; 2 more
- Lhx2: (TS23, RNA in situ) PMID:16602821; (TS28, RNA in situ) PMID:16602821; 7 more
- Foxd3: (TS23, RNA in situ) PMID:16602821; (TS21, RNA in situ) PMID:15618518; 2 more
- Bicral (BRD4 interacting chromatin remodeling complex associated protein like): (TS22, RNA in situ) PMID:14681479
- Ndn: (TS22, RNA in situ) PMID:14681479; (TS28, western) PMID:10965153; 14 more
- Pdpk1: (TS28, RNA in situ) PMID:16602821; (TS23, RNA in situ) PMID:16602821
- Ppfia1: (TS23, RNA in situ) PMID:16602821; (TS28, RNA in situ) PMID:16602821
- Fyn: (TS22, RNA in situ) PMID:14681479
- Chd7: (TS23, RNA in situ) PMID:16602821; (TS28, RNA in situ) PMID:16602821; 1 more
- Rnd3: (TS23, RNA in situ) PMID:16602821; (TS28, RNA in situ) PMID:16602821
- Pde11a (phosphodiesterase 11A): (TS28, immunohistochemistry) PMID:33127481
- Pde9a: (TS22, RNA in situ) PMID:14681479
- Ncam2: (TS22, RNA in situ) PMID:14681479
- Srd5a3: (TS28, knock-in reporter) PMID:24194600
- Panx1: (TS28, RT-PCR) PMID:31202927
- Rfc1: (TS21, RNA in situ) PMID:15618518
- St8sia2: (TS23, RNA in situ) PMID:16602821; (TS27, northern) PMID:9231707; 1 more
- Inppl1: (TS22, RNA in situ) PMID:14681479
- Katnb1 (katanin p80 (WD40-containing) subunit B 1): (TS28, knock-in reporter) PMID:24194600
- Msi2: (TS23, RNA in situ) PMID:16602821; (TS28, RNA in situ) PMID:16602821; 1 more
- Fzd3: (TS23, RNA in situ) PMID:21267068; (TS22, RNA in situ) PMID:14681479; 2 more
- Medag: (TS28, RNA in situ) PMID:16602821; (TS23, RNA in situ) PMID:16602821
- Slc7a8: (TS28, knock-in reporter)
- Flt3: (TS23, RNA in situ) PMID:16602821; (TS28, RNA in situ) PMID:16602821
- Ccr4: (TS23, RNA in situ) PMID:16602821; (TS28, RNA in situ) PMID:16602821
- Col4a1: (TS22, RNA in situ) PMID:14681479
- Sqstm1: (TS28, western) PMID:27436578; (TS21, RNA in situ) PMID:15618518
- Zfp57: (TS27, RNA in situ) PMID:15618518
- Dlx3: (TS28, RNA in situ) PMID:16602821; (TS22, RNA in situ) PMID:14681479; 1 more
- Lamc3: (TS28, RNA in situ) PMID:16602821; (TS23, RNA in situ) PMID:16602821
- Rbm8a (RNA binding motif protein 8a): (TS27, RNA in situ) PMID:16033648
- Mxi1: (TS21, RNA in situ) PMID:15618518
- Tcf4: (TS22, RNA in situ) PMID:14681479; (TS21, RNA in situ) PMID:15618518; 1 more
- Efcab14: (TS28, knock-in reporter) PMID:24194600
- Etv1: (TS27, RNA in situ) PMID:15618518; (TS23, RNA in situ) PMID:16602821; 3 more
- Mtmr2: (TS28, knock-in reporter)
- Wnt10b: (TS23, RNA in situ) PMID:21267068; (TS22, RNA in situ) PMID:14681479
- Mettl22: (TS28, RNA in situ) PMID:16602821; (TS23, RNA in situ) PMID:16602821; 1 more
- Pcbp2: (TS27, RNA in situ) PMID:16033648
- Sptlc2: (TS22, RNA in situ) PMID:14681479
- Hipk2 (homeodomain interacting protein kinase 2): (TS22, RNA in situ) PMID:14681479
- Rnf41: (TS21, RNA in situ) PMID:15618518
- Casp3: (TS28, RNA in situ) PMID:16602821; (TS23, RNA in situ) PMID:16602821
- Erh: (TS22, RNA in situ) PMID:14681479
- BC006965: (TS28, RNA in situ) PMID:16602821; (TS23, RNA in situ) PMID:16602821
- Ndel1: (TS22, RNA in situ) PMID:14681479; (TS28, immunohistochemistry) PMID:11163260
- Mfsd11: (TS28, RT-PCR) PMID:27272503; (TS28, immunohistochemistry) PMID:27272503
- Tubb4a: (TS22, RNA in situ) PMID:14681479; (TS28, knock-in reporter) PMID:24194600
- Otp: (TS26, RNA in situ) PMID:21525287; (TS22, RNA in situ) PMID:14678827; 14 more
- Ryr3: (TS28, RNA in situ) PMID:10788707
- Creb3: (TS27, RNA in situ) PMID:15618518
- Pcdh12: (TS23, RNA in situ) PMID:16602821; (TS28, RNA in situ) PMID:16602821
- Rgma: (TS24, RNA in situ) PMID:23457482; (TS22, RNA in situ) PMID:15053976
- Kifc2: (TS22, RNA in situ) PMID:14681479
- Camk2a: (TS28, RNA in situ) PMID:16602821; (TS23, RNA in situ) PMID:16602821
- Gal: (TS23, RNA in situ) PMID:16602821; (TS28, RNA in situ) PMID:20436479; 1 more
- Onecut1: (TS21, RNA in situ) PMID:15618518
- Cops7b: (TS23, RNA in situ) PMID:16602821; (TS28, RNA in situ) PMID:16602821
- Ddr1: (TS28, RNA in situ) PMID:16602821; (TS23, RNA in situ) PMID:16602821
- Pnpla6: (TS28, RNA in situ) PMID:10640712
- Cemip2: (TS22, RNA in situ) PMID:17953485; (TS22, RNA in situ) PMID:14681479
- Gja1: (TS22, RNA in situ) PMID:14681479
- Smpd2: (TS22, RNA in situ) PMID:14681479
- Pla2g2d (phospholipase A2, group IID): (TS28, knock-in reporter) PMID:24194600
- Hcrtr2: (TS28, RT-PCR) PMID:15256537
- Acsl3: (TS22, RNA in situ) PMID:14681479
- Arnt: (TS25, RNA in situ) PMID:12502753; (TS21, RNA in situ) PMID:12502753; 1 more
- Pla2g5: (TS22, RNA in situ) PMID:14681479
- Dok1: (TS28, RNA in situ) PMID:16602821; (TS23, RNA in situ) PMID:16602821
- Polr3k: (TS21, RNA in situ) PMID:15618518; (TS22, RNA in situ) PMID:14681479
- Reln: (TS22, RNA in situ) PMID:9337136; (TS22, RNA in situ) PMID:14681479; 4 more
- 9630010G10Rik: (TS28, RNA in situ) PMID:16602821; (TS23, RNA in situ) PMID:16602821
- Chrnb3: (TS28, RNA in situ) PMID:16602821; (TS23, RNA in situ) PMID:16602821
- Itsn1: (TS22, RNA in situ) PMID:14681479
- Id4: (TS21, RNA in situ) PMID:15618518; (TS20, RNA in situ) PMID:7547505; 3 more
- Plagl1: (TS26, RNA in situ) PMID:11578877; (TS22, RNA in situ) PMID:11578877; 8 more
- Aqp11 (aquaporin 11): (TS28, knock-in reporter) PMID:24194600
- Snrpf: (TS27, RNA in situ) PMID:16033648
- Nars1: (TS22, RNA in situ) PMID:14681479
- Nkx2-6: (TS22, RNA in situ) PMID:9621431
- Ca2: (TS22, RNA in situ) PMID:14681479
- Mak16: (TS27, RNA in situ) PMID:16033648
- Trim9: (TS23, RNA in situ) PMID:16602821; (TS27, RNA in situ) PMID:15618518; 5 more
- Cdk1: (TS22, RNA in situ) PMID:14681479
- Srrm1 (serine/arginine repetitive matrix 1): (TS23, RNA in situ) PMID:16602821; (TS28, RNA in situ) PMID:16602821; 1 more
- Gsc: (TS22, RNA in situ) PMID:14681479
- Cdc73: (TS23, RNA in situ) PMID:16602821; (TS28, RNA in situ) PMID:16602821
- Myc: (TS23, RNA in situ) PMID:16602821; (TS28, RNA in situ) PMID:16602821
- Fubp1: (TS28, RNA in situ) PMID:16602821; (TS27, RNA in situ) PMID:16033648; 1 more
- Rbm4: (TS22, RNA in situ) PMID:14681479; (TS27, RNA in situ) PMID:16033648
- Slc2a12 (solute carrier family 2 (facilitated glucose transporter), member 12): (TS22, RNA in situ) PMID:14681479; (TS23, RNA in situ) PMID:21267068
- Atg7 (autophagy related 7): (TS28, RNA in situ) PMID:16602821; (TS23, RNA in situ) PMID:16602821
- Gpx8: (TS22, RNA in situ) PMID:14681479
- Atp6v1d (ATPase, H+ transporting, lysosomal V1 subunit D): (TS22, RNA in situ) PMID:14681479
- Mecp2 (methyl CpG binding protein 2): (TS28, immunohistochemistry) PMID:11809720; (TS24, immunohistochemistry) PMID:11809720; 7 more
- Parvb: (TS22, RNA in situ) PMID:14681479
- Mcm7: (TS22, RNA in situ) PMID:14681479
- Cbfb: (TS22, RNA in situ) PMID:14681479; (TS28, RT-PCR) PMID:19121369
- Kcnab3: (TS28, RNA in situ) PMID:16602821; (TS23, RNA in situ) PMID:16602821
- Phf21b (PHD finger protein 21B): (TS21, RNA in situ) PMID:15618518; (TS27, RNA in situ) PMID:15618518
- Gpatch1: (TS27, RNA in situ) PMID:16033648
- Ctcf: (TS21, RNA in situ) PMID:15618518; (TS27, RNA in situ) PMID:15618518
- Grin3b: (TS23, RNA in situ) PMID:16602821; (TS28, RNA in situ) PMID:16602821
- Rab36: (TS28, knock-in reporter) PMID:24194600
- Nos3: (TS22, RNA in situ) PMID:14681479
- Foxj2: (TS28, RNA in situ) PMID:16602821; (TS23, RNA in situ) PMID:16602821; 1 more
- Itga4: (TS22, RNA in situ) PMID:14681479
- Gars1: (TS22, RNA in situ) PMID:14681479
- Ndufv1: (TS28, knock-in reporter) PMID:24194600
- Dnal4 (dynein, axonemal, light chain 4): (TS28, RNA in situ) PMID:16602821; (TS23, RNA in situ) PMID:16602821
- Snx15: (TS28, knock-in reporter) PMID:24194600
- Rnaset2b: (TS28, knock-in reporter) PMID:24194600
- Sppl3: (TS28, RNA in situ) PMID:16602821; (TS23, RNA in situ) PMID:16602821
- Mpl: (TS28, immunohistochemistry) PMID:20667107; (TS26, immunohistochemistry) PMID:20667107; 1 more
- Ermp1: (TS28, knock-in reporter) PMID:24194600
- Dgkg: (TS23, RNA in situ) PMID:16602821; (TS22, RNA in situ) PMID:14681479; 1 more
- Ranbp3: (TS27, RNA in situ) PMID:16033648
- Bcl2l2: (TS23, RNA in situ) PMID:16602821; (TS28, RNA in situ) PMID:16602821
- Rbm28: (TS27, RNA in situ) PMID:16033648
- A2m: (TS28, RNA in situ) PMID:16602821
- Tph1: (TS28, RNA in situ) PMID:16602821; (TS23, RNA in situ) PMID:16602821
- Avpr2: (TS23, RNA in situ) PMID:16602821; (TS28, RNA in situ) PMID:16602821
- Usp3: (TS28, knock-in reporter) PMID:24194600
- Slc6a2: (TS28, RT-PCR) PMID:17408864
- Mest: (TS28, RT-PCR) PMID:35867696; (TS20, RNA in situ) PMID:7550314; 1 more
- Snai2: (TS27, RNA in situ) PMID:15618518
- Top2b: (TS23, RNA in situ) PMID:16602821; (TS28, RNA in situ) PMID:16602821
- Sdhd: (TS22, RNA in situ) PMID:14681479
- Mbd5: (TS28, knock-in reporter) PMID:25001218
- Lypla1: (TS28, knock-in reporter) PMID:24194600
- Ifit1: (TS22, RNA in situ) PMID:14681479
- Snrnp200: (TS27, RNA in situ) PMID:16033648
- Pknox1: (TS21, RNA in situ) PMID:15618518
- Haus6 (HAUS augmin-like complex, subunit 6): (TS22, RNA in situ) PMID:14681479
- Insr (insulin receptor): (TS25, RT-PCR) PMID:32173454
- Kif18a: (TS23, RNA in situ) PMID:16602821; (TS28, RNA in situ) PMID:16602821
- Glra3: (TS28, knock-in reporter)
- Mxd1: (TS22, RNA in situ) PMID:14681479
- Acsm2: (TS28, knock-in reporter) PMID:24194600
- Son: (TS27, RNA in situ) PMID:16033648; (TS22, RNA in situ) PMID:14681479
- Ppfibp1 (PTPRF interacting protein, binding protein 1 (liprin beta 1)): (TS28, RNA in situ) PMID:16602821; (TS23, RNA in situ) PMID:16602821
- Setdb1: (TS28, RNA in situ) PMID:16602821; (TS23, RNA in situ) PMID:16602821
- Med11: (TS28, knock-in reporter) PMID:24194600
- Hmgcs2: (TS22, RNA in situ) PMID:14681479
- Sox2: (TS27, RNA in situ) PMID:15618518; (TS21, RNA in situ) PMID:15618518; 1 more
- Mir135b: (TS27, RNA in situ) PMID:30578296; (TS24, RNA in situ) PMID:30578296; 2 more
- Hdac6: (TS28, RNA in situ) PMID:16602821; (TS23, RNA in situ) PMID:16602821
- Chrnb4: (TS23, RNA in situ) PMID:16602821; (TS22, RNA in situ) PMID:14681479; 2 more
- Kif4: (TS22, RNA in situ) PMID:14681479
- Bglap3: (TS28, RT-PCR) PMID:31202927
- Cyb5d1: (TS28, knock-in reporter) PMID:24194600
- Osbpl1a: (TS23, RNA in situ) PMID:16602821; (TS28, RNA in situ) PMID:16602821
- Mrps16: (TS28, RNA in situ) PMID:16602821; (TS23, RNA in situ) PMID:16602821
- Smarcd3: (TS28, RNA in situ) PMID:14701856; (TS21, RNA in situ) PMID:21525287; 1 more
- Rtraf: (TS28, knock-in reporter) PMID:24194600
- Serpinh1: (TS28, RNA in situ) PMID:16602821; (TS23, RNA in situ) PMID:16602821
- Spats1: (TS28, knock-in reporter) PMID:24194600
- Trpv3: (TS28, RNA in situ) PMID:16602821; (TS23, RNA in situ) PMID:16602821
- Entpd3 (ectonucleoside triphosphate diphosphohydrolase 3): (TS22, RNA in situ) PMID:14681479
- Krit1: (TS23, RNA in situ) PMID:16602821; (TS28, RNA in situ) PMID:16602821
- Dbx1: (TS20, RNA in situ) PMID:1355604; (TS21, RNA in situ) PMID:7811640; 1 more
- Zfp704: (TS28, RNA in situ) PMID:16602821; (TS23, RNA in situ) PMID:16602821
- Rab3c: (TS28, knock-in reporter) PMID:24194600
- Camta1: (TS23, RNA in situ) PMID:16602821; (TS28, RNA in situ) PMID:16602821
- Qki (quaking, KH domain containing RNA binding): (TS27, RNA in situ) PMID:16033648
- Twist1: (TS28, RNA in situ) PMID:16602821; (TS23, RNA in situ) PMID:16602821
- Tmsb4x (thymosin, beta 4, X chromosome): (TS20, RNA in situ) PMID:7739809
- Chst2: (TS22, RNA in situ) PMID:14681479
- Tek: (TS28, RNA in situ) PMID:16602821; (TS23, RNA in situ) PMID:16602821
- Sox4: (TS27, RNA in situ) PMID:15618518; (TS27, RNA in situ) PMID:21525287; 4 more
- Esx1: (TS27, RNA in situ) PMID:15618518

Identifier: EMAPA:17536
Parent terms: part of diencephalon
Child terms with annotated genes: hypothalamus mantle layer (408); hypothalamus marginal layer (3); hypothalamus ventricular layer (465); hypothalamic nucleus (192); hypothalamus lateral zone (43); hypothalamus medial zone (151); hypothalamus periventricular zone (135); hypothalamus vascular element (1); hypothalamus subventricular zone (4); preoptic area (129); hypothalamus periventricular region (9); mammillary area (86)
